Organism: Homo sapiens
Source: ChEA3 tissue library, hematopoietic
Content: genes co-expressed with the factor in samples of this tissue

Co-expressed genes (300):
FSCN1P1, AC055876.1, RP11-578F21.10, CLEC11A, HOXA5, GOLGA8M, PLD4, SUN2, SLC75A1, RP11-958N24.1, RP3-431A14.4, OSBPL5, HOXA6, FBRS, MSLN, RP11-578F21.13, LRCH4, COL9A2, MEF2D, PCDH7, RP11-1212A22.1, INPPL1, OS9, PARP10, DGKZ,
MAN2B1, RP11-578F21.6, RP11-26F2.2, MAPK8IP3, CHPF2, CICP14, MYO15B, ATXN7L3, GRK2, RP11-1180F24.1, GOLGA8N, HNRNPLP2, ESYT2, CT45A5, ARHGAP4, AGT, ARTN, FOSL2, CHD3, HDAC10, PKD1P1, VIM, SF1, MAP1LC3A, ATG16L2,
LENG8, MLLT6, PNPLA2, TBC1D9B, FLNA, HOXA11, ACADVL, CFD, BHLHE41, PTGER4, MCL1, MBNL1, PLXND1, PARVG, CLASRP, TNRC18, ARHGAP45, MACROH2A1, TPT1, CIC, RASGRP2, RALY, TMEM259, ANAPC2, MYADM,
AKT1, FES, PPAN-P2RY11, CACNA2D4, SSH3, LTB4R2, MBD6, ZNF219, HOXA9, RP13-128O4.3, ADGRE4P, DLG4, MIDN, AHNAK, ARHGEF1, STAC3, PRR12, JUND, TUBGCP6, NOP53, SRRM2, PIEZO1, FAAH, PPP1R15A, ZDHHC8,
KDM2A, CLCN7, USF2, SYNGAP1, FLT3, MBOAT7, PLXNB2, PPP6R1, ELF4, DDX39B, SNRNP70, PLEKHM2, MICAL1, TPP1, CT45A3, H1-10, ACAP3, GOLGA8S, ARHGAP33, RAB5C, NCOR2, SIRPB3P, HNRNPL, APH1A, SLC38A10,
KCNE5, CCDC88B, LMF2, FMNL1, LAMP1, GOLGA8J, CAPN15, MYO1G, CARD9, CSPG4P13, AC005943.2, ABHD17A, RNF220, MATN4, MTA1, KCNAB2, MAPKAPK2, RPS24, RAB44, CSRNP1, ITPRID2, HTR7, DPP7, UBALD1, ATXN2L,
RPS6KA4, APLP2, RGL2, TMEM102, GTPBP6, MEGF6, BTBD2, KLF6, PREX1, PKD1P5, CYBA, CITED4, AHR, PBXIP1, TGOLN2, PPP1R9B, FUT4, PPP1R12C, RALGDS, APOC4-APOC2, CSNK1G2, FOSB, FBXL19, CELSR3, PIWIL4,
ARHGDIA, NKX2-1, RP11-488L18.4, ACTR1B, PBX2, PER1, ARMH1, AIFM3, RPL10A, C1QTNF4, RASAL3, ZYX, ARL8A, AC093162.5, KLF16, IFFO2, AL513122.1, RPL26, GOLGA2P3Y, FRAT1, ZNF316, HNRNPUL1, PLD3, AP5B1, BMI1,
ZNF598, SH2B1, MYH9, ACIN1, DCAF15, LIMD2, WASH5P, LMNA, CT45A10, GAA, IER2, NUP210, RFX8, GNB1, KIFC2, SDF4, ZBTB12, ARHGEF2, RP11-261B23.1, GANAB, MAP7D1, ARMC12, NPEPL1, CNTROB, PKN1,
LPL, HMG20B, BRD2, CPSF1, FLII, RAB35, TP53I13, RAB40C, MYO18A, SPI1, CTSG, PHF2, SIPA1, RP11-566K19.5, PCSK4, STAT6, TELO2, SPATA2L, NUMA1, APOBR, TRAF7, MYO9B, ATF6B, MID1IP1, GAS1,
CLSTN2, GRN, JUN, REXO1, RPL23AP42, FURIN, SRGN, ZNF768, GSDMD, KDM5C, KLF2, SH3BP1, ZNF865, ARHGEF18, INPP5D, HOMER3, NEURL4, CCDC188, EIF4H, DOCK2, PPTC7, ARRDC1, TYK2, P2RY4, RING1,
CPXM1, RP4-816N1.8, KMT2D, JUNB, CHMP4B, SERTAD2, U2AF2, PDCD6IPP1, TLE5, AC000078.5, RPS2P5, MARK2, GMIP, GNAI2, NRROS, TRBV8-2, HNRNPA0, INO80E, RPS4X, ADAM8, ZMIZ2, LSM14B, ERF, MAP3K11, EMB

Transcription factor: PRDM8 (PR/SET domain 8)
